Pathway: Alteplase Action Pathway
Species: Homo sapiens
Database: PathWhiz, Enrichment Map gene sets
Identifier: PW000302

Genes (20):
- F12 (coagulation factor XII)
- VKORC1 (vitamin K epoxide reductase complex subunit 1)
- F11 (coagulation factor XI)
- PLG (plasminogen)
- F7 (coagulation factor VII)
- F3 (coagulation factor III, tissue factor)
- COL1A1 (collagen type I alpha 1 chain)
- F9 (coagulation factor IX)
- FGB (fibrinogen beta chain)
- F5 (coagulation factor V)
- F10 (coagulation factor X)
- PLAT (plasminogen activator, tissue type)
- F13B (coagulation factor XIII B chain)
- FGG (fibrinogen gamma chain)
- F8 (coagulation factor VIII)
- F2 (coagulation factor II, thrombin)
- FGA (fibrinogen alpha chain)
- F13A1 (coagulation factor XIII A chain)
- GGCX (gamma-glutamyl carboxylase)
- KLKB1 (kallikrein B1)
